Organism: Homo sapiens
Source: Enrichr library ARCHS4 Kinases Coexp
Set type: genes whose expression correlates most with the named gene across public RNA-seq samples
Resource: http://amp.pharm.mssm.edu/archs4

Genes (299):
ABHD2 ABR AC027682.1 AC093724.2 ACIN1 ADAR ADD1 AF011889.5 AGPAT3 AKT1 ANAPC2 ANKRD52 AP1B1 ARAP1 ARFGAP1 ARHGAP35 ARHGEF11 ARHGEF18 ARHGEF2 ARHGEF25 ASXL2 ATG2A ATP1A1 ATP2A2 ATRN
ATXN1L ATXN2L ATXN7L3 AXIN1 BAG6 BAZ2A BCL2L2 BCL9L BLTP2 BRD2 BTBD2 CABIN1 CALM3 CAMKK2 CAMTA2 CANT1 CCAR2 CCDC85C CDC42BPB CDK3 CDRT15 CEACAM20 CEP170B CHD3 CIC
CICP14 CLCN7 CLSTN1 CLSTN3 CLUH CMTM4 CMTR1 CPSF7 CRAMP1 CTDSP2 CUL9 DAB2IP DDX17 DENND4B DGKZ DHX38 DIP2B DLST DNAJB2 DNAJC5 DNM2 DVL3 DYNLL2 EDC4 EHBP1L1
ERGIC1 ESRRA FAM168A FAM168B FAM53B FAM91A1 FBRS FBXO31 FLII FOXN3 FURIN FZR1 GAK GBF1 GCN1 GIT1 GLYR1 GNA11 GNB1 GRK2 GTF3C1 HAPSTR1 HDLBP HECTD4 HIVEP2
HNRNPUL2-BSCL2 HTT HUWE1 IGF2R ILRUN INPPL1 INTS1 IQSEC1 ISY1-RAB43 JADE2 KATNIP KCNC3 KCNQ1 KDM2A KDM5C KHNYN KIAA0040 KIAA0513 KIFC2 KLC2 KLF13 KLF16 KMT2B KMT2D LASP1
LDB1 LENG8 LMO7DN LMTK2 LRP10 MADD MALL MAML1 MAN2A2 MAP2K1 MAP3K3 MAPK8IP3 MAPKAPK2 MAPKBP1 MARF1 MAZ MCM3AP MECP2 MED13L MED15 MEF2D MGAM2 MGAT5 MGRN1 MINK1
MKNK2 MLEC MLLT6 MLXIP MOGS MPRIP MROH1 MXD4 MYH9 MYO9B NACC2 NCOR2 NFAT5 NFE2L1 NOMO1 NOMO2 NOP9 NUMA1 OGFR OPLAH OR2C3 OS9 P4HB PACS1 PBX2
PCBP2 PCNX3 PCYT1A PDPK2P PDPR PDXDC1 PDZK1P1 PI4KA PIEZO1 PINK1 PIP5K1C PITPNM1 PKD1 PKD1P1 PLEKHM2 PLXNB2 PNPLA6 POLR2A POM121 PPP1R12C PPP1R9B PPP3R1 PPP6R1 PPP6R2 PPTC7
PREX1 PRKACA PRPF8 PRR12 PRRC2A PRRC2B PURB RAB43 RAB5B RALGAPB RALGDS RAPGEF1 REXO1 RHOBTB2 RP11-1212A22.1 RP11-1223D19.2 RP11-123K3.4 RP11-403P17.5 RP11-64D22.5 RP11-84A14.6 RP11-903H12.5 RP11-958N24.1 RPTOR RRBP1 RUSF1
RXRA SBF1 SCAF1 SEC16A SEC16B SEPTIN9 SETD1A SETD1B SF1 SH2B1 SH3BP1 SH3BP5L SH3GLB2 SIK3 SIN3B SKI SMARCD2 SMCR8 SMG5 SNRNP70 SPTAN1 SRCAP SREBF2 SRRM2 STAT6
STK11 SUN2 SUPT6H SYVN1 TAOK2 TBC1D14 TBC1D2B TBC1D9B TEF TEP1 TET3 TGOLN2 TLE5 TMEM127 TMEM63A TMEM94 TNPO2 TNRC18 TOM1L2 TRAPPC10 TRIP12 TRRAP U2AF2 UBR4 UBTF
ULK1 UPF1 USF2 USP19 VPS13D WASH5P WASHC2A WDR81 WDTC1 WNK1 YTHDF3 ZBTB45P1 ZBTB7B ZC3H7B ZDHHC5 ZDHHC7 ZER1 ZMIZ2 ZNF316 ZNF512B ZNF592 ZNF710 ZSWIM8 ZZEF1

Gene list: PDPK1 human kinase ARCHS4 coexpression
